Organism: Homo sapiens
Source: Harmonizome dataset Sanger Dependency Map Cancer Cell Line Proteomics
Set type: cell line
Association: gene-cell line associations by differential expression of genes across cell lines
Measurement: protein expression by mass spectrometry

Higher abundance (97):
ACOX1, AIM2, ALDH4A1, ARK2N, BCS1L, CAPN7, CEP131, CHST9, CSNK1A1, CWF19L1, DLD, DSP, FAM193B, GOLGA7, GOT2, GPD2, GPR107, HELLS, HMOX2, HNRNPUL2, HOXA10, HSD17B12, HSD17B4, HSD17B8, IER3IP1,
IGFBP6, ITGA6, KGD4, KIFBP, KRT1, KRT13, KRT14, KRT16, KRT17, KRT4, KRT5, KRT6A, KRT76, KRT77, LHPP, LMCD1, LOC102724978, LOC105373349, LOC105377427, LSS, LZTFL1, MFN2, MICAL1, MLLT1, MRPS24,
MRPS31, MRPS33, MTND2P3, MYO1B, NAA40, NEO1, NUCLEOLINP2, OGDH, PDXP, PGP, PKP1, POMT2, POSTN, PPA2, PRDX5, PRTFDC1, PTGES, PTGES2, PTGS2, RAB6A, RABGEF1, RFFL, RNF213, RPUSD3, S100A8,
SAR1B, SEZ6L, SIPA1, SIRAL1, SLC25A4, SLC7A1, SPC25, SRGAP2, SSX8P, SUCLA2, SYMPK, TGM1, THOP1, TNS4, TPRN, TRMT11, TRPM4, UBA5, UBE3A, UQCR11, VWA8, XPO7

Lower abundance (100):
- TALDO1 (transaldolase 1)
- PUM3 (pumilio RNA binding family member 3)
- TSR1 (TSR1 ribosome maturation factor)
- PSMG1 (proteasome assembly chaperone 1)
- ILKAP (ILK associated serine/threonine phosphatase)
- CREB1 (cAMP responsive element binding protein 1)
- PCDH1 (protocadherin 1)
- EEIG2 (EEIG family member 2)
- SAP30BP (SAP30 binding protein)
- TRMT1L (tRNA methyltransferase 1L)
- NFYC (nuclear transcription factor Y subunit gamma)
- CYBA (cytochrome b-245 alpha chain)
- PHC2 (polyhomeotic homolog 2)
- KLC2 (kinesin light chain 2)
- PUF60 (poly(U) binding splicing factor 60)
- RAVER1 (ribonucleoprotein, PTB binding 1)
- THOC7 (THO complex subunit 7)
- HYDIN (HYDIN axonemal central pair apparatus protein)
- TRPC3 (transient receptor potential cation channel subfamily C member 3)
- DDX41 (DEAD-box helicase 41)
- GOLPH3 (golgi phosphoprotein 3)
- DBI (diazepam binding inhibitor, acyl-CoA binding protein)
- MTPN (myotrophin)
- PSMD14 (proteasome 26S subunit, non-ATPase 14)
- PREPL (prolyl endopeptidase like)
- PSMB3 (proteasome 20S subunit beta 3)
- CGGBP1 (CGG triplet repeat binding protein 1)
- UBQLN4 (ubiquilin 4)
- UBE2S (ubiquitin conjugating enzyme E2 S)
- SRRT (serrate, RNA effector molecule)
- VPS72 (vacuolar protein sorting 72 homolog)
- XYLT1 (xylosyltransferase 1)
- DCD (dermcidin)
- HNRNPAB (heterogeneous nuclear ribonucleoprotein A/B)
- TJAP1 (tight junction associated protein 1)
- TSSC4 (tumor suppressing subtransferable candidate 4)
- PPM1G (protein phosphatase, Mg2+/Mn2+ dependent 1G)
- LTV1 (LTV1 ribosome biogenesis factor)
- PRPF38B (pre-mRNA processing factor 38B)
- POLD3 (DNA polymerase delta 3, accessory subunit)
- DNAJC2 (DnaJ heat shock protein family (Hsp40) member C2)
- NOL3 (nucleolar protein 3)
- UPF2 (UPF2 regulator of nonsense mediated mRNA decay)
- SCAF8 (SR-related CTD associated factor 8)
- ITPA (inosine triphosphatase)
- AKAP13 (A-kinase anchoring protein 13)
- SUZ12 (SUZ12 polycomb repressive complex 2 subunit)
- CUL1 (cullin 1)
- ZNF579 (zinc finger protein 579)
- GABPA (GA binding protein transcription factor subunit alpha)
- ITGB5 (integrin subunit beta 5)
- C1orf122 (chromosome 1 open reading frame 122)
- BABAM1 (BRISC and BRCA1 A complex member 1)
- GNL2 (G protein nucleolar 2)
- LAGE3 (L antigen family member 3)
- PSMB7 (proteasome 20S subunit beta 7)
- TMEM214 (transmembrane protein 214)
- WDR33 (WD repeat domain 33)
- DCTN6 (dynactin subunit 6)
- RBM12 (RNA binding motif protein 12)
- TIMM8B (translocase of inner mitochondrial membrane 8 homolog B)
- NUDCD3 (NudC domain containing 3)
- ATP5IF1 (ATP synthase inhibitory factor subunit 1)
- LSM8 (LSM8 homolog, U6 small nuclear RNA associated)
- EIF2B5 (eukaryotic translation initiation factor 2B subunit epsilon)
- ACACA (acetyl-CoA carboxylase alpha)
- SERINC1 (serine incorporator 1)
- CWC27 (CWC27 spliceosome associated cyclophilin)
- ACP1 (acid phosphatase 1)
- NAE1 (NEDD8 activating enzyme E1 subunit 1)
- SNORA49 (small nucleolar RNA, H/ACA box 49)
- SPEN (spen family transcriptional repressor)
- TERF2IP (TERF2 interacting protein)
- PBK (PDZ binding kinase)
- DUSP23 (dual specificity phosphatase 23)
- MED17 (mediator complex subunit 17)
- STAU2 (staufen double-stranded RNA binding protein 2)
- NUBP2 (NUBP iron-sulfur cluster assembly factor 2, cytosolic)
- SNRPA (small nuclear ribonucleoprotein polypeptide A)
- ADSL (adenylosuccinate lyase)
- MTDH (metadherin)
- ENOPH1 (enolase-phosphatase 1)
- GTF2A2 (general transcription factor IIA subunit 2)
- MED30 (mediator complex subunit 30)
- PRPSAP1 (phosphoribosyl pyrophosphate synthetase associated protein 1)
- MGAT4B (alpha-1,3-mannosyl-glycoprotein 4-beta-N-acetylglucosaminyltransferase B)
- PFDN4 (prefoldin subunit 4)
- NCBP2 (nuclear cap binding protein subunit 2)
- ARHGEF12 (Rho guanine nucleotide exchange factor 12)
- CNN1 (calponin 1)
- UBR5 (ubiquitin protein ligase E3 component n-recognin 5)
- MRRF (mitochondrial ribosome recycling factor)
- TIMM17A (translocase of inner mitochondrial membrane 17A)
- MAX (MYC associated transcriptional regulator X)
- PDCD2 (programmed cell death 2)
- ANAPC5 (anaphase promoting complex subunit 5)
- PPAT (phosphoribosyl pyrophosphate amidotransferase)
- ABCE1 (ATP binding cassette subfamily E member 1)
- TTN (titin)
- PLTP (phospholipid transfer protein)

Set: OMC-1
cell line derived from Cervical Carcinoma Metastasis (Cell Model Passports, SIDM00240)
Link: https://cellmodelpassports.sanger.ac.uk/passports/SIDM00240
